Disease: Fanconi anemia complementation group D2
Species: Mus musculus
Database: Alliance of Genome Resources disease annotations
Description: A Fanconi anemia that has material basis in compound heterozygous or homozygous mutation in the FANCD2 gene on chromosome 3p25.
Identifier: DOID:0111083
Synonyms: FA4; FACD; FAD2; FANCD; FANCD2; Fanconi anemia, complementation group D
Parent terms: is a autosomal recessive disease; is a Fanconi anemia
Evidence codes: IEA electronic annotation; TAS traceable author statement

Associated genes (1):
- Fancd2 (Fanconi anemia, complementation group D2): implicated via orthology, IEA based on FANCD2 (Hsa), Fancd2 (Dme) | implicated, TAS (Fancd2<tm1Hou>) PMID:12893777; TAS (Fancd2<em1Tzh>) PMID:31078270
